Organism: Rattus norvegicus
Source: SMPDB, Enrichment Map gene sets
Note: members projected from human orthologs

Genes (1):
- Ace (angiotensin I converting enzyme)

Pathway: Moexipril Metabolism Pathway
Identifier: SMP0000595
